LINC01991
Homo sapiens, Enrichr library lncHUB lncRNA Co-Expression

Set type: genes whose expression correlates most with the named gene across public RNA-seq samples
Resource: https://amp.pharm.mssm.edu/lnchub/

Genes (100):
- AICDA (activation induced cytidine deaminase)
- ARHGAP25 (Rho GTPase activating protein 25)
- BATF (basic leucine zipper ATF-like transcription factor)
- BCL2A1 (BCL2 related protein A1)
- BFSP2 (beaded filament structural protein 2)
- BIK (BCL2 interacting killer)
- BLK (BLK proto-oncogene, Src family tyrosine kinase)
- BORCS8-MEF2B (BORCS8-MEF2B readthrough)
- CAMP (cathelicidin antimicrobial peptide)
- CD19 (CD19 molecule)
- CD22 (CD22 molecule)
- CD27 (CD27 molecule)
- CD37 (CD37 molecule)
- CD48 (CD48 molecule)
- CD72 (CD72 molecule)
- CD79A (CD79a molecule)
- CD79B (CD79b molecule)
- CD83 (CD83 molecule)
- CLEC17A (C-type lectin domain containing 17A)
- CLECL1 (C-type lectin like 1)
- CNR2 (cannabinoid receptor 2)
- CORO1A (coronin 1A)
- CORO1B (coronin 1B)
- CSK (C-terminal Src kinase)
- DNAJC5B (DnaJ heat shock protein family (Hsp40) member C5 beta)
- DTNBP1 (dystrobrevin binding protein 1)
- DTX1 (deltex E3 ubiquitin ligase 1)
- EBI3 (Epstein-Barr virus induced 3)
- ELL3 (elongation factor for RNA polymerase II 3)
- ERFL (ETS repressor factor like)
- FCRL2 (Fc receptor like 2)
- FCRL3 (Fc receptor like 3)
- FERMT3 (FERM domain containing kindlin 3)
- GCSAM (germinal center associated signaling and motility)
- GNGT2 (G protein subunit gamma transducin 2)
- GRAP (GRB2 related adaptor protein)
- GRAPL (GRB2 related adaptor protein like)
- HCLS1 (hematopoietic cell-specific Lyn substrate 1)
- HCST (hematopoietic cell signal transducer)
- HLA-DOB (major histocompatibility complex, class II, DO beta)
- HMHB1 (histocompatibility minor HB-1)
- IFNA21 (interferon alpha 21)
- IFNW1 (interferon omega 1)
- IL12RB1 (interleukin 12 receptor subunit beta 1)
- IL21R (interleukin 21 receptor)
- IL40 (interleukin 40)
- IRAG2 (inositol 1,4,5-triphosphate receptor associated 2)
- IRF8 (interferon regulatory factor 8)
- KBTBD8 (kelch repeat and BTB domain containing 8)
- KLHL6 (kelch like family member 6)
- LILRA4 (leukocyte immunoglobulin like receptor A4)
- LIMD2 (LIM domain containing 2)
- LPXN (leupaxin)
- LSM8 (LSM8 homolog, U6 small nuclear RNA associated)
- LTA (lymphotoxin alpha)
- LTB (lymphotoxin beta)
- MAP4K1 (mitogen-activated protein kinase kinase kinase kinase 1)
- MCOLN2 (mucolipin TRP cation channel 2)
- MEF2B (myocyte enhancer factor 2B)
- MIXL1 (Mix paired-like homeobox)
- MS4A1 (membrane spanning 4-domains A1)
- NCF1 (neutrophil cytosolic factor 1)
- NFATC1 (nuclear factor of activated T cells 1)
- NFKBID (NFKB inhibitor delta)
- NFKBIE (NFKB inhibitor epsilon)
- NIBAN3 (niban apoptosis regulator 3)
- NLRP11 (NLR family pyrin domain containing 11)
- P2RX5 (purinergic receptor P2X 5)
- PAX5 (paired box 5)
- PLA2G2D (phospholipase A2 group IID)
- POU2AF1 (POU class 2 homeobox associating factor 1)
- POU2F2 (POU class 2 homeobox 2)
- PSMA8 (proteasome 20S subunit alpha 8)
- PTPRCAP (protein tyrosine phosphatase receptor type C associated protein)
- PTTG2 (pituitary tumor-transforming 2)
- RFTN1 (raftlin, lipid raft linker 1)
- RGS13 (regulator of G protein signaling 13)
- RHOH (ras homolog family member H)
- SASH3 (SAM and SH3 domain containing 3)
- SEPTIN1 (septin 1)
- SERPINA9 (serpin family A member 9)
- SH2B2 (SH2B adaptor protein 2)
- SHISA8 (shisa family member 8)
- SHISAL2A (shisa like 2A)
- SIT1 (signaling threshold regulating transmembrane adaptor 1)
- SLC25A19 (solute carrier family 25 member 19)
- SP140 (SP140 nuclear body protein)
- SPMIP7 (sperm microtubule inner protein 7)
- STAG3 (STAG3 cohesin complex component)
- TCL1A (TCL1 family AKT coactivator A)
- TFEB (transcription factor EB)
- TIPE2 (TNF alpha induced protein 8 like 2)
- TLR10 (toll like receptor 10)
- TLR9 (toll like receptor 9)
- TNFRSF13C (TNF receptor superfamily member 13C)
- TNFRSF17 (TNF receptor superfamily member 17)
- VAV1 (vav guanine nucleotide exchange factor 1)
- VPREB3 (V-set pre-B cell surrogate light chain 3)
- WAS (WASP actin nucleation promoting factor)
- ZC3H12D (zinc finger CCCH-type containing 12D)
